Disease: Ischemic cardiomyopathy
Species: Homo sapiens
Database: DisGeNET, all sources
UMLS: C0349782
Class: Disease or Syndrome

Score 0.1 to 0.3 (3):
LMNA, WNT16, KIF26B

Score below 0.1, mostly text-mined (107):
- ACE (angiotensin I converting enzyme)
- CALCR (calcitonin receptor)
- CALR (calreticulin)
- SLC6A8 (solute carrier family 6 member 8)
- CSF3 (colony stimulating factor 3)
- DMD (dystrophin)
- GJA1 (gap junction protein alpha 1)
- NCAM1 (neural cell adhesion molecule 1)
- PLN (phospholamban)
- MAPK3 (mitogen-activated protein kinase 3)
- CXCL12 (C-X-C motif chemokine ligand 12)
- SLC5A1 (solute carrier family 5 member 1)
- TNF (tumor necrosis factor)
- VEGFA (vascular endothelial growth factor A)
- ADIPOQ (adiponectin, C1Q and collagen domain containing)
- ACE2 (angiotensin converting enzyme 2)
- MIR126 (microRNA 126)
- ADCYAP1 (adenylate cyclase activating polypeptide 1)
- ADRB1 (adrenoceptor beta 1)
- GRK2 (G protein-coupled receptor kinase 2)
- GRK3 (G protein-coupled receptor kinase 3)
- AGT (angiotensinogen)
- AKT1 (AKT serine/threonine kinase 1)
- ALAS2 (5'-aminolevulinate synthase 2)
- ALB (albumin)
- ANGPT1 (angiopoietin 1)
- ANGPT2 (angiopoietin 2)
- ARHGAP1 (Rho GTPase activating protein 1)
- ATP2A2 (ATPase sarcoplasmic/endoplasmic reticulum Ca2+ transporting 2)
- AXL (AXL receptor tyrosine kinase)
- BCL3 (BCL3 transcription coactivator)
- VPS51 (VPS51 subunit of GARP complex)
- CACNA1C (calcium voltage-gated channel subunit alpha1 C)
- CASP3 (caspase 3)
- RUNX1 (RUNX family transcription factor 1)
- SCARB1 (scavenger receptor class B member 1)
- CEBPD (CCAAT enhancer binding protein delta)
- CHRNA4 (cholinergic receptor nicotinic alpha 4 subunit)
- ESR1 (estrogen receptor 1)
- ESRRB (estrogen related receptor beta)
- PTK2B (protein tyrosine kinase 2 beta)
- FOXM1 (forkhead box M1)
- GATA4 (GATA binding protein 4)
- GH1 (growth hormone 1)
- GRK5 (G protein-coupled receptor kinase 5)
- HGF (hepatocyte growth factor)
- HIF1A (hypoxia inducible factor 1 subunit alpha)
- IFIT3 (interferon induced protein with tetratricopeptide repeats 3)
- IGF1 (insulin like growth factor 1)
- IGFBP3 (insulin like growth factor binding protein 3)
- CCN1 (cellular communication network factor 1)
- IL6 (interleukin 6)
- IL18 (interleukin 18)
- SMAD2 (SMAD family member 2)
- MME (membrane metalloendopeptidase)
- MMP3 (matrix metallopeptidase 3)
- MPO (myeloperoxidase)
- MUC2 (mucin 2, oligomeric mucus/gel-forming)
- MYC (MYC proto-oncogene, bHLH transcription factor)
- NOS1 (nitric oxide synthase 1)
- NOS2 (nitric oxide synthase 2)
- ROR1 (ROR family WNT receptor 1)
- OGG1 (8-oxoguanine DNA glycosylase)
- SERPINE1 (serpin family E member 1)
- PGF (placental growth factor)
- ABCB1 (ATP binding cassette subfamily B member 1)
- RBP4 (retinol binding protein 4)
- RENBP (renin binding protein)
- ATXN1 (ataxin 1)
- SCD (stearoyl-CoA desaturase)
- SDHB (succinate dehydrogenase complex iron sulfur subunit B)
- SLC5A2 (solute carrier family 5 member 2)
- SLC6A4 (solute carrier family 6 member 4)
- SP100 (SP100 nuclear body protein)
- SPP1 (secreted phosphoprotein 1)
- TEK (TEK receptor tyrosine kinase)
- TGFB1 (transforming growth factor beta 1)
- TIMP1 (TIMP metallopeptidase inhibitor 1)
- TM7SF2 (transmembrane 7 superfamily member 2)
- TPO (thyroid peroxidase)
- TXN (thioredoxin)
- PXDN (peroxidasin)
- CSRP3 (cysteine and glycine rich protein 3)
- PDE5A (phosphodiesterase 5A)
- MBTPS1 (membrane bound transcription factor peptidase, site 1)
- HAND1 (heart and neural crest derivatives expressed 1)
- ABCG2 (ATP binding cassette subfamily G member 2 (JR blood group))
- CITED2 (Cbp/p300 interacting transactivator with ED-rich tail 2)
- PTGDR2 (prostaglandin D2 receptor 2)
- PHLDA1 (pleckstrin homology like domain family A member 1)
- ANKRD1 (ankyrin repeat domain 1)
- HIPK2 (homeodomain interacting protein kinase 2)
- NOX4 (NADPH oxidase 4)
- FOXP3 (forkhead box P3)
- ASB1 (ankyrin repeat and SOCS box containing 1)
- RNF111 (ring finger protein 111)
- TRPM7 (transient receptor potential cation channel subfamily M member 7)
- PCDHGA3 (protocadherin gamma subfamily A, 3)
- SUGP1 (SURP and G-patch domain containing 1)
- RHOU (ras homolog family member U)
- MARCKSL1 (MARCKS like 1)
- NOX5 (NADPH oxidase 5)
- ZBP1 (Z-DNA binding protein 1)
- IL34 (interleukin 34)
- MIR21 (microRNA 21)
- MIR508 (microRNA 508)
- MIR662 (microRNA 662)
